# infantile cerebral and cerebellar atrophy with postnatal progressive microcephaly

Organism: Saccharomyces cerevisiae S288C
Source: Alliance of Genome Resources disease annotations
Evidence codes: IMP mutant phenotype; ISS sequence or structural similarity

A brain disease characterized by cerebral and cerebellar atrophy, postnatal progressive microcephaly and intellectual disability that has material basis in homozygous or compound heterozygous mutation in MED17 on 11q21.

Associated genes (1):
- SRB4 (Srb4p): implicated, IMP PMID:26240385; IMP PMID:20950787; ISS based on MED17 (Hsa) PMID:26240385; 1 more

Identifier: DOID:0111262
Synonyms: MED17-RELATED CONDITION; postnatal progressive microcephaly, seizures, and brain atrophy; postnatal progressive microcephaly with seizures and brain atrophy
Parent terms: is a autosomal recessive disease; is a microcephaly; is a visual epilepsy; is a Atrophy; is a brain disease
